Relations of Homo sapiens SPMIP7 in curated interaction databases, through Pathway Commons

SPMIP7 interacts with MAGT1 (IntAct/BioGRID) [PMID 30021884]; RPLP2 (IntAct/BioGRID) [PMID 30021884]; ZMPSTE24 (IntAct/BioGRID) [PMID 30021884].